Compound: JWE-035
Species: Homo sapiens
Database: DSigDB
Evidence: kinase inhibitor profiling, LINCS panel

Targets (64):
- ABL1 (ABL proto-oncogene 1, non-receptor tyrosine kinase): 0.0% of control activity at 10uM; 0.1% of control activity at 10uM; 0.2% of control activity at 10uM; 1.2% of control activity at 10uM
- ABL2 (ABL proto-oncogene 2, non-receptor tyrosine kinase): 3.0% of control activity at 10uM
- AURKA (aurora kinase A): 0.4% of control activity at 10uM
- AURKB (aurora kinase B): 1.0% of control activity at 10uM
- AURKC (aurora kinase C): 8.7% of control activity at 10uM
- AXL (AXL receptor tyrosine kinase): 11.0% of control activity at 10uM
- BLK (BLK proto-oncogene, Src family tyrosine kinase): 8.3% of control activity at 10uM
- BMP2K (BMP2 inducible kinase): 10.0% of control activity at 10uM
- BMPR1B (bone morphogenetic protein receptor type 1B): 8.2% of control activity at 10uM
- CASK (calcium/calmodulin dependent serine protein kinase): 15.0% of control activity at 10uM
- CDK7 (cyclin dependent kinase 7): 4.0% of control activity at 10uM
- CSF1R (colony stimulating factor 1 receptor): 0.5% of control activity at 10uM
- CSNK1G1 (casein kinase 1 gamma 1): 7.6% of control activity at 10uM
- CSNK1G2 (casein kinase 1 gamma 2): 8.9% of control activity at 10uM
- CSNK1G3 (casein kinase 1 gamma 3): 5.4% of control activity at 10uM
- DCLK1 (doublecortin like kinase 1): 4.4% of control activity at 10uM
- DCLK2 (doublecortin like kinase 2): 1.3% of control activity at 10uM
- DDR1 (discoidin domain receptor tyrosine kinase 1): 14.0% of control activity at 10uM
- DSTYK (dual serine/threonine and tyrosine protein kinase): 7.1% of control activity at 10uM
- FLT3 (fms related receptor tyrosine kinase 3): 3.5% of control activity at 10uM; 8.8% of control activity at 10uM
- GAK (cyclin G associated kinase): 12.0% of control activity at 10uM
- JAK1 (Janus kinase 1): 0.1% of control activity at 10uM
- JAK2 (Janus kinase 2): 0.0% of control activity at 10uM
- JAK3 (Janus kinase 3): 9.8% of control activity at 10uM
- LCK (LCK proto-oncogene, Src family tyrosine kinase): 5.0% of control activity at 10uM
- LRRK2 (leucine rich repeat kinase 2): 15.0% of control activity at 10uM
- MAP3K2 (mitogen-activated protein kinase kinase kinase 2): 0.6% of control activity at 10uM
- MAP3K3 (mitogen-activated protein kinase kinase kinase 3): 0.7% of control activity at 10uM
- MAP4K3 (mitogen-activated protein kinase kinase kinase kinase 3): 11.0% of control activity at 10uM
- MAPK7 (mitogen-activated protein kinase 7): 0.1% of control activity at 10uM
- MARK3 (microtubule affinity regulating kinase 3): 11.0% of control activity at 10uM
- MKNK2 (MAPK interacting serine/threonine kinase 2): 0.2% of control activity at 10uM
- NUAK1 (NUAK family kinase 1): 3.0% of control activity at 10uM
- NUAK2 (NUAK family kinase 2): 6.6% of control activity at 10uM
- PAK3 (p21 (RAC1) activated kinase 3): 9.4% of control activity at 10uM
- PIK3CA (phosphatidylinositol-4,5-bisphosphate 3-kinase catalytic subunit alpha): 1.8% of control activity at 10uM; 12.0% of control activity at 10uM; 3.3% of control activity at 10uM; 6.2% of control activity at 10uM
- PIK3CD (phosphatidylinositol-4,5-bisphosphate 3-kinase catalytic subunit delta): 0.0% of control activity at 10uM
- PIK3CG (phosphatidylinositol-4,5-bisphosphate 3-kinase catalytic subunit gamma): 0.0% of control activity at 10uM
- PIP4K2C (phosphatidylinositol-5-phosphate 4-kinase type 2 gamma): 3.6% of control activity at 10uM
- PIP5K1A (phosphatidylinositol-4-phosphate 5-kinase type 1 alpha): 5.0% of control activity at 10uM
- PLK4 (polo like kinase 4): 0.1% of control activity at 10uM
- PRKAA1 (protein kinase AMP-activated catalytic subunit alpha 1): 2.4% of control activity at 10uM
- PRKAA2 (protein kinase AMP-activated catalytic subunit alpha 2): 5.0% of control activity at 10uM
- PRKD3 (protein kinase D3): 8.0% of control activity at 10uM
- RET (ret proto-oncogene): 1.2% of control activity at 10uM; 0.9% of control activity at 10uM; 2.4% of control activity at 10uM; 0.6% of control activity at 10uM
- RIPK2 (receptor interacting serine/threonine kinase 2): 6.4% of control activity at 10uM
- RIPK4 (receptor interacting serine/threonine kinase 4): 12.0% of control activity at 10uM
- ROS1 (ROS proto-oncogene 1, receptor tyrosine kinase): 11.0% of control activity at 10uM
- SBK1 (SH3 domain binding kinase 1): 6.9% of control activity at 10uM
- SBK3 (SH3 domain binding kinase family member 3): 0.6% of control activity at 10uM
- SLK (STE20 like kinase): 2.4% of control activity at 10uM
- SRC (SRC proto-oncogene, non-receptor tyrosine kinase): 2.0% of control activity at 10uM
- STK16 (serine/threonine kinase 16): 15.0% of control activity at 10uM
- STK26 (serine/threonine kinase 26): 5.6% of control activity at 10uM
- STK3 (serine/threonine kinase 3): 8.1% of control activity at 10uM
- TAOK1 (TAO kinase 1): 0.2% of control activity at 10uM
- TAOK2 (TAO kinase 2): 0.1% of control activity at 10uM
- TAOK3 (TAO kinase 3): 0.1% of control activity at 10uM
- TNK1 (tyrosine kinase non receptor 1): 0.3% of control activity at 10uM
- TYK2 (tyrosine kinase 2): 13.0% of control activity at 10uM; 2.0% of control activity at 10uM
- ULK1 (unc-51 like autophagy activating kinase 1): 0.0% of control activity at 10uM
- ULK2 (unc-51 like autophagy activating kinase 2): 0.0% of control activity at 10uM
- ULK3 (unc-51 like kinase 3): 7.4% of control activity at 10uM
- YES1 (YES proto-oncogene 1, Src family tyrosine kinase): 6.6% of control activity at 10uM
